# MED23

Organism: Homo sapiens
Source: Harmonizome dataset Pathway Commons Protein-Protein Interactions
Set type: interacting protein
Association: protein-protein associations from low-throughput or high-throughput protein-protein interaction data
Measurement: association by data aggregation

mediator complex subunit 23. The activation of gene transcription is a multistep process that is triggered by factors that recognize transcriptional enhancer sites in DNA. These factors work with co-activators to direct transcriptional initiation by the RNA polymerase II apparatus. The protein encoded by this gene is a subunit of the CRSP (cofactor required for SP1 activation) complex, which, along with TFIID, is required for efficient activation by SP1. This protein is also a component of other multisubunit complexes e.g. thyroid hormone receptor-(TR-) associated proteins which interact with TR and facilitate TR function on DNA templates in conjunction with initiation factors and cofactors. This protein also acts as a metastasis suppressor. Several alternatively spliced transcript variants encoding different isoforms have been described for this gene. [provided by RefSeq, Jul 2012] (NCBI Entrez Gene Database, 9439)

Genes (626):
DDX39B HIF1A LMNA HECTD1 ACIN1 ARNT2 PTCD3 SREBF1 NUP205 RPL7 NUP93 FTSJ3 RAB8A ELF3 RPS13 BCAP31 CTTN MRPS15 CLPTM1 LRRC59 EAF2 DDX6 PRRC2C MED29 STT3A
MDN1 TUBA1C LPAR4 NOP58 MED4 ARL8B YWHAZ TBCD HSPA6 TRIM24 ZNF443 CHM CDC23 LAS1L CPT1A MYLK2 UBTF KDM2A MTDH TRAP1 UBE3C RRP12 TAF7 IPO7 AHCTF1
HDAC4 LRPPRC ANKFY1 RBM25 ESYT1 VAT1 MED13 CERS1 TOMM70 TARDBP HEATR4 GOLGA4 KATNAL2 NBPF8 ATF7 TRIM28 MRPS9 TNPO1 RBM10 PPIG CCAR1 MED31 SENP7 TBL1XR1 RANGAP1
RDH11 ESR2 CDC16 RECQL5 HR SACM1L TMLHE DNAJA1 NOL8 AZGP1 TEX10 RPLP0 EPB41L5 SLC3A2 KIF13B EIF4A1 SPAG5 TOR1AIP1 GFAP NCOR2 KAT2A RBM14 PABPC1L FANCD2 LMBR1
RAB6A SPTLC2 POLR2L MSH6 MED14 RPS11 P3H1 HP1BP3 MON2 RPAP2 ELL3 KHDRBS1 RPL36 SLC25A5 SMARCA5 SND1 MED25 POU2F3 ATR AFF1 RUVBL1 RALY ACTN3 CANX MYL6
ATP5F1C RNPS1 ZBTB9 WNT16 STN1 ATP1A1 APLP2 GNB3 RPS4Y1 ACSL3 CDK19 HDAC6 ELL GTF3C1 HSPA1L ATP5PO NIPSNAP1 ANAPC1 ZCCHC10 FBL TM9SF4 SSR1 MRPS27 TAF6 SRSF5
TMED9 ATAD3A TAF3 CLU RPL23A ACTB EIF4ENIF1 OLA1 FDFT1 WDTC1 PIK3R4 SF3B3 RACK1 CCT3 RBM47 SLC7A6 DDX50 GOLGA3 MED8 HSF4 PUM2 CGN TRIP13 POLR2C RPL17
RPS24 CAD DDX31 SRSF3 TAF9 SPEN ZNF281 HDAC5 PTPN1 NOMO1 EMD RAB7A APP LUC7L3 SCFD1 CCT4 TRIP4 KLHDC2 CLASP2 FLNB EPAS1 NDUFS3 RAB14 PRKAR2A DNALI1
LARP1 ZC3H13 DHCR7 MED20 RBM43 PABPC5 HM13 MRPS2 ASB2 MIDEAS LPAR2 PES1 SCN1A POLR2F PABPC3 MED17 HNF1A ACTR3 PTBP1 CWC27 HNRNPF ATP2A2 DNAJA2 MRPL45 POLR2H
SRSF2 MED7 NPM1 FAF2 OSBPL8 ESYT2 RPS6 UBC RPL36AL FLG IDI2 TBP COMT SMO CCDC106 PLPP3 PANX3 LAD1 CSMD1 DDB1 HAX1 FMR1 DIMT1 GSN TRMT112
RPS7 VIM KPNA2 SMC1A NOLC1 MED28 RPL13AP3 TCOF1 EIF2AK3 SF3A1 RPL3L MRPS31 H1-2 TMX1 FAM120A PRPF31 HSPD1 CBX4 PTGES2 ANAPC5 GLUD1 EPHX1 CHD9 DYNC1LI1 E2F3
HSPA8 ESR1 MED10 STT3B PARP1 PHGDH ELL2 LONP1 NUMA1 ANAPC2 RPS26 SIN3A AKAP8L ATP5F1A RTCB CCNC RAB4A POLR2I NRIP1 CDK11B KPNA4 HNRNPM EPHB6 ACAD8 POLR2E
MED9 BRD8 MRPL44 ELAVL1 ACSL1 NCBP1 HACD3 MED22 SUCLA2 ERCC5 LRRC1 RPN1 MED11 SMN2 PRKRA POLR2B ALDH3A2 RPL32 TAF1 NCOA3 EHMT1 CIP2A MED16 PTOV1 GSPT1
MAPK8IP3 PRPH ARFGEF2 AP2A1 DYNC1LI2 SEC61A1 RBM39 DPM1 PGRMC2 APLP1 MED21 CLPX ATAD3B PYCR2 PSMD1 WDR35 COPG2 MED15 EAF1 GTF3C4 TOGARAM1 RAD23B RPL18A ATG2A RAB5C
DDX20 LMAN2 NIPBL RPS16 YWHAQ XPO1 FIP1L1 HSPA9 TAF8 ERC1 SAE1 NCOA6 LETM1 DNTTIP1 PSMC6 COPB1 TRIB3 TFRC COPA DLGAP4 SRP68 CSTF1 PGAM5 HUWE1 DICER1
NUP210 PRDX3 FBXW7 TMPO NONO GIGYF1 UBR5 CCNT1 RPS4X HERC2 SLC25A3 HELZ2 HSD17B12 DDX41 CYB5R3 TRAF3IP3 RPF2 VDR YME1L1 HSPA1B DYNC1H1 TTI1 CDK8 YY1 SMC4
RTN4 RMDN3 GTF3C5 CTNNB1 WNK4 EXOC4 SLC7A5 CDC5L QKI RSL1D1 RPS9 RELA RPL7A TTN GPN3 ELF1 GPAT4 RAB11A PRPF19 KRI1 THOC6 TAF13 ATP5F1B NOP56 IPO4
CWC15 SYNGAP1 VCP HADHA CEBPB LPCAT1 NOC4L MED1 DHRS7 UTP6 DDX3X CLPB PKP3 WDR18 AGPS ATP1B3 SCAMP3 ARHGAP35 AIFM1 BCL6 CTDP1 TAF2 RDH13 TUBB4B EEF1A2
ARFGEF1 MED19 NCLN AFG3L2 RPS25 CMSS1 DNAH9 RPS18 RAB2A CAPRIN1 DDX21 NLRX1 MTX1 ARPC2 BAG2 MYO3B KMT2B PELP1 RBMXL2 CACNA1A YWHAE DDX52 TAF4B GNL2 UNC45A
PRDX4 NDUFS2 ATP2B4 SPRR1B PCDH9 SIPA1L2 OSBPL1A JMY HEATR1 MED30 FOXJ3 POLR2A NAT10 PPP6C CLCF1 DCD CLCC1 HDAC9 TUBA1B RPL3 EP300 BRCA1 MTA2 PRKDC APMAP
B3GNT1 XPO5 FLNC MED12 TIMM50 RPL23 WDR62 POLR2J GNL3 DHRS7B EHMT2 DDOST TAF15 PNN P4HB TAF4 BICD1 SCCPDH BCL11A HNF4A HCFC2 HTATSF1 PIP DYNC1I2 DROSHA
TBC1D15 KANSL3 PPARGC1A RAB5B EBF1 U2SURP MYBBP1A WRNIP1 POLR2K PBRM1 UBD DDX39A UBB MED6 MED13L PRP4K PPT1 TAF11 AUP1 CNN1 ARID1A ACAD11 PIKFYVE SMC3 POLR2G
ACSL4 RPS3 CDK9 ATP5PB PROSER2 MRPS22 PARP12 TRRAP GCN1 LYAR MTMR6 YWHAG MED18 MED26 AKAP9 AFF4 YWHAB EEF1A1 MRPS5 VAC14 ZMYND8 MYO1C SRP72 NSDHL HCFC1
CCNT2 TRAFD1 LSM1 CPSF6 SEC22B IPO8 SMARCC2 GOLGA2 HLA-C POLR2D NKRF SERBP1 EDC4 TNFRSF8 PREPL GTPBP4 SNRPD1 MOGS PDXP TADA2A RPL29 RRBP1 SRPRB RPS27L MED24
ACTN1 COPB2 HAUS7 TUFM MED27 NOTCH1 RAI14 RPL14 CYP51A1 GDPD1 FAR1 COPS2 SPTLC1 RFC3 SMTN GNPAT DNAJB12 TAF5 MRPS21 TMEM161A TAF10 DNM2 APOD ETS1 SCO2
PGRMC1

Link: http://www.ncbi.nlm.nih.gov/gene/9439
